Organism: Rattus norvegicus
Source: Gene Ontology annotations
Aspect: biological process
Evidence codes: IBA biological aspect of ancestor; IEA electronic annotation; IMP mutant phenotype; ISO sequence orthology; ISS sequence or structural similarity

Genes annotated directly (18):
- Ndufs6 (NADH:ubiquinone oxidoreductase subunit S6): involved in, IEA; IBA
- Ndufa10 (NADH:ubiquinone oxidoreductase subunit A10): acts upstream of or within, ISO | involved in, IEA; IBA
- Ndufv2 (NADH:ubiquinone oxidoreductase core subunit V2): involved in, ISS; IBA; IEA; ISO
- Ndufa10l1 (NADH dehydrogenase (ubiquinone) 1 alpha subcomplex 10-like 1): acts upstream of or within, ISO | involved in, IEA; IBA
- Ndufb3 (NADH:ubiquinone oxidoreductase subunit B3): involved in, IBA
- mt-Nd2 (NADH dehydrogenase 2, mitochondrial): involved in, IEA; ISS; IBA; ISO
- Ndufs3 (NADH:ubiquinone oxidoreductase core subunit S3): involved in, IEA; ISO
- Ndufs1 (NADH:ubiquinone oxidoreductase core subunit S1): involved in, ISS; IBA; IEA; ISO
- Dld (dihydrolipoamide dehydrogenase): acts upstream of or within, ISO
- Bdnf (brain-derived neurotrophic factor): involved in, IMP PMID:15341590
- Ndufb3l3 (NADH:ubiquinone oxidoreductase subunit B3 like 3): involved in, IBA
- Ndufv1 (NADH:ubiquinone oxidoreductase core subunit V1): involved in, IBA; IEA; ISO
- mt-Nd1 (NADH dehydrogenase 1, mitochondrial): involved in, ISS; ISO
- Coq9 (coenzyme Q9): acts upstream of or within, ISO
- Ndufs7 (NADH:ubiquinone oxidoreductase core subunit S7): involved in, IEA; ISO
- Ndufs2 (NADH:ubiquinone oxidoreductase core subunit S2): involved in, IMP PMID:30922174; IBA; IEA; ISO
- Ndufs8 (NADH:ubiquinone oxidoreductase core subunit S8): involved in, ISO
- Ndufb3l1 (NADH:ubiquinone oxidoreductase subunit B3 like 1): involved in, IBA

Genes annotated directly: involved in, IEA (6):
Ndufb8, Ndufb6, Ndufb9, Ndufa11, Ndufc2, Ndufa8

Genes annotated directly: involved in, ISS; IEA; ISO (4):
- mt-Nd3 (NADH dehydrogenase 3, mitochondrial)
- mt-Nd4 (NADH dehydrogenase 4, mitochondrial)
- mt-Nd5 (NADH dehydrogenase 5, mitochondrial)
- mt-Nd6 (NADH dehydrogenase 6, mitochondrial)

GO term: mitochondrial electron transport, NADH to ubiquinone
The transfer of electrons from NADH to ubiquinone that occurs during oxidative phosphorylation.
Identifier: GO:0006120
Synonyms: oxidative phosphorylation, NADH to ubiquinone
Parent terms: is a aerobic electron transport chain; part of mitochondrial ATP synthesis coupled electron transport
